# amelogenesis imperfecta type 3A

Organism: Xenopus laevis
Source: Alliance of Genome Resources disease annotations
Evidence codes: IEA electronic annotation

An amelogenesis imperfecta type 3 that has material basis in heterozygous mutation in the FAM83H gene on chromosome 8q24.

Associated genes (2):
- sack1h.L (scaffolding CK1 anchoring protein H L homeolog): implicated via orthology, IEA based on SACK1H (Hsa)
- sack1h.S (scaffolding CK1 anchoring protein H S homeolog): implicated via orthology, IEA based on SACK1H (Hsa)

Identifier: DOID:0110055
Synonyms: ADHCAI; AI3A; amelogenesis imperfecta, hypocalcification type, autosomal dominant; amelogenesis imperfecta hypomineralization type; amelogenesis imperfecta type IIIA; FAM83H-related condition
Parent terms: is a autosomal dominant disease; is a amelogenesis imperfecta type 3
